Structure: cerebellar plate
Species: Mus musculus
Database: Alliance of Genome Resources curated wild-type expression
Identifier: EMAPA:38001
Parent terms: part of rhombomere 1 roof plate
Aspect: anatomical structure

Genes expressed here (5):
- Crabp1 (cellular retinoic acid binding protein I): (TS17, RNA in situ) PMID:11860520
- Dscam (DS cell adhesion molecule): (TS16, RNA in situ) PMID:11237714
- En2 (engrailed 2): (TS15, RNA in situ) PMID:9405645
- Fgf15 (fibroblast growth factor 15): (TS15, RNA in situ) PMID:11922976
- Tubb3 (tubulin, beta 3 class III): (TS15, immunohistochemistry) PMID:8906497
